Disease: autosomal recessive distal hereditary motor neuronopathy 4
Species: Xenopus tropicalis
Database: Alliance of Genome Resources disease annotations
Description: An autosomal recessive distal hereditary motor neuronopathy characterized by onset in early childhood of rapidly progressing proximal muscle weakness with an early involvement of foot and hand muscles that has material basis in homozygous or compound heterozygous mutation in PLEKHG5 on 1p36.31.
Identifier: DOID:0111213
Synonyms: autosomal recessive distal spinal muscular atrophy 4; autosomal recessive distal spinal muscular atrophy type 4; autosomal recessive lower motor neuron disease with childhood onset; distal hereditary motor neuropathy, autosomal recessive 4; distal spinal muscular atrophy type 4; DSMA4
Parent terms: is a autosomal recessive distal hereditary motor neuronopathy
Evidence codes: IEA electronic annotation

Associated genes (1):
- plekhg5 (pleckstrin homology and RhoGEF domain containing G5): implicated via orthology, IEA based on PLEKHG5 (Hsa)
